Organism: Homo sapiens
Source: DISEASES (Jensen lab), knowledge channel; confidence from 1 to 5

Genes annotated directly (1):
- FGFR3 (fibroblast growth factor receptor 3): confidence 5, MedlinePlus

Term: ICD10:Q771
